Curated Gene Ontology annotations of one organism
Evidence codes: ISS sequence or structural similarity

mitochondrial inner membrane (cellular component, GO:0005743)
- MT-CO2 (Cytochrome c oxidase subunit 2): located in, ISS

respiratory chain complex IV (cellular component, GO:0045277)
- MT-CO2: part of, ISS

cytochrome-c oxidase activity (molecular function, GO:0004129)
- MT-CO2: enables, ISS; contributes to, ISS

Organism: Atelocynus microtis
